Set: MP_ABNORMAL_NON_RAPID_EYE_MOVEMENT_SLEEP_PATTERN
Species: Mus musculus
Database: MSigDB 2026.2.Mm, Mammalian Phenotype Ontology
Description: any anomaly in the frequency or duration of the sleep stages characterized by distinct EEG patterns, decreased metabolic activity, slowed breathing and heart rate, and the absence of rapid eye movement and dreaming
Exact source: MP:0012289

Members (16):
Adcy3, Atp1a3, Ccdc7a, Echs1, Ghrl, Hcrt, Hcrtr2, Hnmt, Nacc1, Npsr1, P2rx7, Qrfp, Sik3, Slc2a1, Tfap2b, Upf3b
